Transcription factor: FIGLA (folliculogenesis specific bHLH transcription factor)
Species: Homo sapiens
Database: ChEA3 tissue library, heart
Content: genes co-expressed with the factor in samples of this tissue

Co-expressed genes (300):
TRAV17, DUSP5P2, IGLV2-5, OR6C70, IGLC7, CDK2AP2P3, OSTCP5, TPT1P8, OR1X5P, KRTAP12-4, AC108032.1, AK4P2, RP3-359N14.1, IGLV3-12, TRAV3, CT45A3, CYP4F34P, ECM1P1, CYCSP20, KIR2DL3, CICP17, KRT27, TRAV20, TARS2P1, TRAV13-1,
TRAV4, TRBV7-8, OR8B5P, IGHJ1, C16orf78, RP11-662I13.1, TRAV21, GPR32P1, CTC-339O9.2, RP11-1053O12.1, CABP2, RP11-496I2.4, CHCHD2P3, KRTAP10-5, RP11-411B10.5, RP11-191L9.5, OR7E31P, BORCS8P1, MTATP6P3, DSTNP5, SPATA31D1, OR1E2, RP11-167P22.5, RP11-285M22.2, APOOP1,
RPL23AP68, HMGN1P19, TRAV32, AC005722.4, RPL7AP56, HIGD1AP10, HPRT1P1, MTND6P15, DDX39AP1, AP000361.2, VN1R40P, COX6CP12, MEMO1P4, PRPS1L1, COX6CP3, RP11-486M3.2, TRBV7-6, AC079781.8, RAB42P1, RP11-622J9.1, IGHV1OR21-1, NDUFB10P1, RPL34P23, KIR2DP1, OR10V1,
AL672296.1, RP11-986E7.2, IGHV3-65, SCGB1D1, CYCSP32, GH1, RP4-725K1.1, HLA-DRB9, FAM177A1P1, RP11-549B18.3, OR4N1P, OR1A2, SOX5P1, RP11-160N1.11, OR6B3, RP11-959I15.1, KRTAP19-7, MTND6P11, ELOCP28, AC008984.7, SNAI1P1, KHDC1P1, RPL30P5, CNOT7P2, TRAJ16,
MTND2P4, ACTR3BP6, BCAS2P3, ASCL4, AC009961.5, RP11-578F21.2, MTND4LP16, RP11-441A11.1, KCNK16, MTCYBP11, RP4-535B20.2, SLC9B1P2, OR10AE3P, TRAV6, RP11-500G9.1, RP4-742C19.12, RP5-884M20.4, ABCD1P5, MTCO2P23, RPL31P57, RP11-713C19.1, GSTO3P, TRAJ32, RP11-583F2.6, RP1-96H9.5,
TRBV2, TRBV28, IGKV1D-35, CTC-550B14.10, OOSP1P1, SSX19P, U82671.8, KIR2DS5, KRTAP13-2, RP11-145O15.2, OR51H2P, RP11-466G12.3, RP13-379L11.3, RPL35AP15, BICD1P1, CSTP1, TRBV6-3, RP11-147B8.4, TRBV5-6, CRIP1P3, KCTD9P3, TRBV6-4, RP1-229K20.9, RP11-210L7.1, RP11-719L21.1,
RP11-25P11.2, AC073465.2, RP11-1072C15.7, RP11-1217F2.9, UNC93B5, RP11-448N11.2, SNRPCP20, TPMTP3, TRAJ46, AC084121.14, TRGVA, TRAV10, TRAV26-2, RP11-125A15.3, RP11-370I10.4, TUBB3P2, MTCO1P51, CHCHD4P2, RP5-892F13.2, RP11-404K5.3, CHORDC2P, CTC-311G1.1, RP11-144A16.3, TRAV1-2, ATP5PBP4,
GCSHP2, RP5-1050K3.3, SEMG2, TAAR9, TRIM64EP, RPS27P12, IGLV3-13, TRBV15, RP11-129H15.4, DBIP2, RBM48P1, ABCF2P1, SAR1AP4, CTXN3, DEFT1P2, TRBV4-2, RP11-169D4.3, ELOCP20, RP11-511P7.4, RP1-169I5.4, SPINT3, CTD-2547E10.5, TRMT112P2, COX5AP2, IGHV3-63,
OR7E83P, CYLC1, NBPF22P, FAR1P1, RP11-335L23.2, SPAG11A, IGHV1OR15-2, RP11-183K14.1, IGLV1-62, CIR1P1, CTD-2593A12.2, RAB11AP1, RP11-142L4.2, IL17A, TPRKBP1, RP1-290I10.2, TRBV6-2, XXBAC-BPG637J10.3, NDUFA5P5, RP5-837O21.2, IGLV8OR8-1, RP11-453D16.1, DEFB119, ATP5MC1P8, CTC-575C13.4,
SLC25A15P4, RP11-205M3.1, RP4-581F12.1, COX6B1P2, PDHA2, HMGB1P30, TRAV8-1, AC007742.3, ELOCP26, RP11-812E19.9, RPL36P16, OR7E62P, DDX18P6, RP11-355K23B.1, RP3-382I10.2, PNPT1P2, AC009414.1, RPL34P17, HNRNPH3P1, FAM90A16, RP5-908D6.1, HIGD1AP4, EI24P3, CTA-150C2.20, TRAJ20,
RP11-242C24.3, E2F6P4, TFAMP2, MED28P5, RP11-629P16.1, AC009500.2, RP11-219I21.1, IGHJ6, RP11-489C13.1, SNX18P14, RP11-517B11.6, PRELID3BP6, CTC-499B15.1, MORF4L1P6, NMS, ELOCP22, RP11-1134I14.6, RP11-464I4.1, GU182352.1, FAM90A9, RP11-112N19.1, RP11-763B22.11, MTCO1P21, OR10J1, OR10H1,
MTND4LP2, EIF4A2P5, RP11-1217F2.19, IGHVIII-44, RP11-180I4.1, PLA2G2E, RP11-265D19.7, RBMY2UP, KRTAP22-2, UBE2Q2P8, TRBV9, RP4-620F22.3, RP11-40H19.1, ZNF72BP, RP11-665E10.1, RP11-320J16.1, RP11-323I14__A.1, ZNF519P1, RP11-19J5.1, FRG2MP, OR5M1, RP11-618I10.3, RP13-177J6.4, MBD3L2, TRAV40
